# TTF2 (transcription termination factor 2)

Organism: Homo sapiens
Source: TFLink, small-scale evidence

Targets (2):
- TSG101 (tumor susceptibility 101): inferred by curator [TRRUST]; PMID 29087512, 21556761
- TPO (thyroid peroxidase): inferred by curator [TRRUST]; PMID 8602863, 29087512
